Organism: Homo sapiens
Source: Harmonizome dataset Klijn et al., Nat. Biotechnol., 2015 Cell Line Gene Expression Profiles
Set type: cell line
Association: gene-cell line associations by differential expression of gene across cell lines
Measurement: gene expression by RNA-seq

High expression (687):
PSMC4, AKT2, PAF1, TIMM50, ZNF546, MED29, FBL, MIR641, FBXO27, PLEKHG2, FBXO17, FANK1, SUPT5H, SAMD4B, EIF4G2, PLCE1, CHD5, EID2, ZNF780A, EID2B, DHX32, EIF3K, FAAP100, NUP98, MAP3K10,
AP2B1, AHNAK, ZNF780B, NFKBIB, ZNHIT6, IL13RA1, SEMA4B, RPS16, FBXW11, ASAP2, EEF1AKMT2, GNA12, PAK4, ABCC1, BCORL1, TXNL4A, CEP55, TPX2, WBP1L, TCEAL1, UACA, RHPN2, ZFP36, SMAD3, GPATCH1,
TM9SF4, UBAP2, POLR1E, CAPN12, RBFA, CBL, CEP57L1, SARS2, DRAP1, RNF38, DYRK1B, COL18A1, GNG5, MRPS12, PLCH2, ACTN4, ASXL1, VPS35L, PDE5A, HYLS1, TBC1D8, USP12, ERLIN1, TIMM21, KMT2A,
INPP5A, TRIM6, VWA1, SBF2, SIRT2, SLC12A7, B3GNT7, MYBL1, ZNF449, RYR1, LTBP2, ZBTB24, RPF2, EEPD1, MELK, EDARADD, CENPI, KCMF1, SIRT1, ERCC6L, CEP70, LOC645513, PANX1, SPATS2L, POLR2L,
MFGE8, PAK2, CLTA, TNS3, NPHP3-AS1, SLC25A22, CDV3, HTATSF1, AFAP1L2, ATP8B3, UBE2D4, GRIP2, TMEM9B, PRPS1, ARHGAP26, IDE, POLR2J4, SNX14, FAM199X, GDE1, ACP7, ECH1, BMERB1, MICB, STAT3,
OCRL, DZIP3, TMLHE, LRP11, PTDSS2, LOC100131262, WTIP, TPSG1, ASCC1, NSDHL, LRRC37BP1, EID3, UBE2R2, GALNT7, ALS2, SMC6, SLC35F2, TRIP12, ANPEP, MYADM, ZNF236, MARCHF8, KNOP1, L1CAM, ZBED5,
RWDD1, MOSPD1, ELF4, PXN, ATG10, CEP20, JCAD, THOC2, TBC1D12, YWHAQ, ODF2L, ABHD15, SMG1, ARSK, VMA21, CYB5R2, ZNF487, ZPR1, NPHP3, ZNF584, TTLL9, PRR13, DRC8, BEGAIN, LOC642423,
HIF1AN, TSPAN15, AP2A2, ARHGEF12, TBX1, FKBP1B, LOC100507546, XIAP, PSMD13, RASD2, SCUBE3, NIPA1, AHNAK2, MPP1, KIF3B, GTF2H5, SLC25A43, CHID1, HAPLN3, ABLIM1, TGOLN2, SYNPO, TRIM6-TRIM34, SLC29A1, TBCB,
SEC14L1, CCDC88A, UBE2Z, NOMO1, MRTFB, TAF10, FBXO10, GTF3C6, CALCOCO2, HSPG2, PIK3CB, SLC9A7, TOMM5, IFFO2, ZDHHC4, ZNF239, PXN-AS1, LOC440300, RNF135, RPF1, GRK5, LDLRAD2, NFE2L3, PLPPR3, MED13L,
CEP83, LOC389247, REEP3, SLC66A2, TRIM47, TCEAL4, RBM3, EPB41L2, TRIM21, SIRT3, SSX2IP, KIF4B, FAM43A, RGS20, IPO7, PEAR1, GALNS, RASL11A, SNF8, SPAG5, RUMY2, PDGFB, PABIR2, TAOK1, VAMP7,
SPSB1, BCL10, DNAJB6, DOCK1, UTP14A, ZNF407, PGAP2, MATCAP2, DMAP1, VPS8, TTC27, CD59, C1QTNF12, SPAG9, IRAK2, SEC23IP, ADNP2, CTBS, IMMT, RP9P, UPF3B, PLEKHA8P1, MAPK11, GRHPR, CD99L2,
SHLD2, LRRK1, TRMT2B, POFUT1, CFAP184, UBE2MP1, GOLGA2P7, QTGAL, STXBP5, SMARCA1, AKAP12, TAF9, KTN1, CHRNA10, ITPRIP, MAP3K20-AS1, TACC2, MGAT5B, KRABD5, MIR1825, SUMO1P3, SPDL1, WASF2, VCL, GNE,
IRAK1, PIGX, IFT122, PDE3B, ADGRG6, TAF1B, PRDM11, LOC644762, STAT5B, BIRC2, EMD, USP2-AS1, TNFRSF11A, AAMDC, CSF1, CABYR, CIP2A, DLL3, FHL2, EIF3A, RHOG, EIF5A2, PHF14, CTR9, RIPOR3,
HOXC6, KTN1-AS1, FAM228B, TRIM66, NF2, PDZD11, MCTS1, MORF4L2, ELOVL5, KIF4A, ATP5MC1, GP6, CIMIP2B, RNY5, NPAS2, CENPS, RAB31, SLC9A6, TSPAN5, GPRASP1, GCNT2, NOMO3, NXN, ST3GAL2, DPP3,
NOMO2, RAB23, NUAK1, NDUFA1, NFATC1, B3GLCT, RAP1B, TSEN34, VCP, ECD, TFB1M, ZFAND4, SGO2, CNNM2, AKIP1, CAPN11, RBMX2, ATP9B, LOC100289097, BIRC3, ZNF845, ZW10, TRERF1, RIPK1, ARHGAP11A,
FAM50A, USF3, CDAN1, DENND5A, PHRF1, SNX19, CCM2, FAM220A, ARMC2, ZNF182, CCDC92, PHKA1, ARMC8, POMGNT1, RIC8A, BET1L, HERC4, TNFAIP2, MIR4742, MAP3K20, WASH7P, ZNF585A, EIF3IP1, LGALS8-AS1, TMEM44,
SLC25A18, NTAN1, TM4SF1, C10orf88, PHACTR4, EPHB4, ABCG2, COPRS, OSCAR, NEU3, ABCD1, TENT5B, KLHL5, SEPTIN9, SPATA1, GAB3, ANTXR1, WAPL, RNH1, PSENEN, OSTM1, BMPR1A, PMS2, BAHCC1, SNORD98,
TIAM2, FLVCR2, SLC60A2, FAM120B, HECW2, TBC1D25, EFCAB14-AS1, PIGO, COMMD1, PPP4R1L, GTF2IRD2P1, HABP4, SIRAL1, ATP11C, FAM24B-CUZD1, ICAM1, FZD7, RNF216, TSSC4, LOC100294362, CENPS-CORT, KATNBL1P6, CTDP1, CNDP2, ZDHHC14,
EEIG1, GDI1, CEP89, RAC1, TBCE, PHF10, ERMARD, CD44, PTP4A2, USP31, SLC66A3, DEPP1, ABR, CDC40, SLC10A3, LINC00997, LOC100505991, DLGAP1-AS2, CCP110, VBP1, TARBP1, SNORD67, PADI2, ARL2-SNX15, DENND5B,
LIPA, AAK1, LCOR, HPCAL1, PTPN14, USP28, CRYBG1, FAM222B, CCDC162P, METRN, KIF3C, PGBD1, ANO6, NAP1L4, FAAP24, TAF12, RUMY4, CLSPN, SEC63, ESYT1, NT5DC3, MED19, ANLN, RAP2C, KLHL27,
CRACR2B, ASAH2B, RP9, MTM1, MKI67, LOC100093631, AFAP1L1, NGEF, KIFBP, DNMBP-AS1, PALS1, PRKAG2, CXCR5, NHLRC2, CHKA, BRWD3, DNMBP, ECE1, UBASH3B, CEP63, MBP, NIT2, ANK1, ITGB5, TSPAN4,
FMR1, SYNM, ILK, CACHD1, RAD50, ERRFI1, HAP1, ZNF318, MUC12, UBN1, CHIC1, TBC1D32, ZNF146, NPIPA1, CTPS1, MAP3K14, DIAPH2, WASHC2C, FOXK2, RNF146, PLXND1, CRY1, MAK, SHC1, MXRA8,
RMC1, EMC1, HRAS, DUSP18, S100A3, SNX15, BAG3, TP53BP1, USP24, FMR1-AS1, LZIC, PSMD10, STIM1, ATG5, RIGI, FBXO6, AGBL2, KIF13A, EIF4G1, BHLHE41, CRIM1, SLX4, HAUS7, TCF7L1, IBTK,
EPB41L4B, BAIAP2L1, TRIM68, SH2D5, ZNF354A, FEZ2, LAGE3, CARS1, TMEM218, EPHB2, REV3L, CGAS, EIF4G3, CEP85, RAD17, RERE, SSPN, SHTN1, PHF12, CSRNP2, FAABTP, ZNF585B, PRSS23, PDCD5, PTPRH,
STK11, BUB1, TSPYL1, DLK2, TAFAZZIN, SHB, WASF1, FNBP1, WDR44, ABCB9, CRLF3, KIAA1549L, BUD13, PRIM2, FLYWCH2, CLIP1, CD151, ELOB, FHOD3, KPNB1, ZNF195, MAP7D3, ZCCHC9, RNF213, IAH1,
CCSER2, DISP2, MRPL42P5, UTRN, TXLNA, SNUPN, PSAP, IMPA1, TMEM123, TRIP4, HOXB7, TESMIN, DNAH5, PLP2, STX2, FRA10AC1, CPT1A, LOC100506922, LOC646626, CFAP58, HMGB3, DDIAS, LOC730098, ETS2, H19,
CCNJL, STK32C, ZNF329, AIMP2, RNF214, SYCP2, AKAP13, PLEKHA1, RAD51D, MIR4667, PHF7, CCDC121, MTF1, XRRA1, STAT5A, FAF2, NFKBIE, CEP164, GALNT1, MPHOSPH9, THSD4, SIGIRR, SLC26A2, RAB34, PLIN4,
LRRC8C, DPY19L1, ANAPC7, PSMD8, HHIPL2, RNF121, CUL5, PLEKHF1, SUSD5, TRIM7, SLC4A7, AFG1L

Low expression (782):
OXSM, FAM184B, RBM26-AS1, N4BP2L2-IT2, LETM2, LOC100287015, ERLIN2, ATG2B, KANK3, STKLD1, ZNF815P, DIPK1A, BDH2, TTC16, LOC100272217, TUBB1, RASGRP1, TMEM86A, NOXRED1, SNORD38B, LOC100288778, HYAL1, VPS25, GPT, KIF13B,
SNORA24, UBXN6, SNORD24, SARAF, WDR83OS, ANKZF1, DNAH2, WDR83, BRF2, ERCC3, COQ4, LOC100506458, ITIH4, FMO4, FOXO4, MAN1B1-DT, HELZ, PIERCE1, RPLP0P2, FBXO8, FBXW4P1, LY6G5C, LNX1, JARID2, ZNF395,
NOP53, SCAND1, FLJ13224, CD160, REEP4, GOLGA7, SNORD35B, DTX2P1-UPK3BP1-PMS2P11, KATNB1, SCARNA9, GDPD1, ABHD4, DBT, YPEL2, RPL13A, ABTB1, NSD3, SLC44A1, TXNL4B, DDX49, GORASP2, SKA2, PLAC8L1, RFTN2, BTBD8,
MTURN, HTRA2, NKIRAS2, R3HCC1, VWCE, MOAP1, PLPP6, FOXN3-AS1, ASB16, CYP3A5, SYNE4, LOC100506486, MKRN2OS, RPL35, ARHGAP30, PABIR1, TIMM29, LOC100128077, SMIM19, ZNHIT3, SNORA55, COPE, SLC25A42, MIR1914, ALAD,
FHAD1, DNM1P35, LYG1, MIR4461, MIR1254-1, CEP95, LOC100506114, ZNF638-IT1, TPT1, EYS, EBLN2, PPP2R1A, NEIL1, MIR4746, CIRBP, MIR4453HG, DNAJB7, LOC100287290, PRPF38B, CFAP44, CA14, MIR5047, RPS6, CCDC28A, PGLS,
FAM186B, HNRNPA1, HECA, NPC1L1, SNORD21, ALPK1, KCP, STARD3, C1D, PIH1D1, FBXL20, FAM32A, SNORA48, ASB6, SCART1, ALDH6A1, MIR3064, DDX5, KAT6A, MIR3934, UST, TMEM208, SEC61B, KCNAB1, GPD1,
LOC100129917, GYS1, RHOBTB2, HERC3, CCDC30, SUPT4H1, KCNN3, SNORD102, FNTA, MARCHF9, IL10RB-DT, C1orf21, RPL19, SMARCA4, LOC100130357, THUMPD3-AS1, PPP1R27, SNORD33, C20orf144, TMEM33, ACTR1B, LOC100130428, TMEM192, GSR, LOC148709,
ZHX2, ELP3, ASB16-AS1, ILF3-DT, COA5, BTBD6, TMEM198B, P2RY11, DYNLT4, SNORD36B, IL17D, SNORD12, ASMTL-AS1, CHIC2, MIR3610, GNMT, DMAC1, NARF-IT1, ABI3BP, PJVK, MIR647, USP20, LOC100506548, CHPF, TCP11L2,
DEDD2, CNOT7, SNORA41, SNORA84, MIR4453, BBLN, MIR17HG, USP53, GPR108, GTF3C5, GATB, ABCD4, TBC1D10C, MYO1H, SNORD88B, POLB, ECT2L, BDNF-AS, FAM86B3P, LOC646719, RPL27, SNORD36C, TAF1C, STX16, MIR4722,
TRUB2, RPL3, MTRNR2L2, ATP13A1, LOC285819, CLSTN3, GK, ARGLU1, CIMIP7, LINC00115, LEKR1, STX10, SMIM30, ACTMAP, KASH5, LOC100130547, IP6K2, SOX7, ABHD16B, SNORD14A, RPL18, ATP6V0B, AARSD1, PSME3IP1, SNORD95,
SNORA51, EXOSC6, TTLL11, SPATC1L, RNF123, PI4KAP1, SEC24B-AS1, PDCL, POU2F2, SLC23A1, CC2D1A, HEXIM2, NDRG2, BABAM1, SLC25A39, MIR570HG, MIR3651, DPH6-DT, MEIOB, PDE4D, LEPROTL1, PPM1D, XPO7, SNHG29, SMG8,
SLC9A3, ING4, LINC00539, LOC100130705, TSPOAP1-AS1, PRH1, TLCD4-RWDD3, LOC100507554, MST1P2, C10orf95, PROSER2-AS1, FARSA, VCPKMT, RAD51-AS1, MSRB2, DNAJC3-DT, SMC5, GSAP, VDAC3, MRPL54, LOC729737, KIF21B, AOC3, VPS37A, POLR3D,
NAPA-AS1, AP3S2, MIR3153, SAXO2, ZBED11, CLDN15, TAS2R19, KLC3, STX17, SHISAL2B, SHMT2, PLCD1, MLLT3, PLEKHM1P1, SUPT7L, PPP2R2A, SMG1P7, SNORD75, ATP5IF1, PEX5, CHMP1B, LOC100130157, C19orf48P, HERC6, RPL23,
SNHG8, CYB561D1, SEL1L3, SLC10A7, ASIP, ABRACL, LCK, MIR1182, ZER1, APBA1, SYMPK, TRIM35, ZBTB32, ABITRAM, MIAT, PLCB1, DCTN6, FHOD1, MECOM, SLC25A6, RBM20, MTMR4, HYAL3, SLC39A8, IKBKB,
MZT1, AUP1, GET3, SNORD32A, SLC18B1, CDK9, AQP1, FLJ44635, GABPB1-AS1, CHD4, GABPB1-IT1, FAHD2A, LOC728024, CARMIL1, CCDC43, MED25, PATL2, LEAP2, GAB1, LOC642846, TCF25, CSF1R, DDX28, DTD1, ZBTB43,
FBXO33, SLC16A8, MAK16, PNKP, ACVR1C, CLDN20, BLOC1S4, RFXAP, RALGPS2, BAG4, CFAP43, PNKD, SNORA21, TTI2, RPS11, H2BC20P, GSK3B, LINC01521, MATCAP1, TMPRSS6, SPACA6, URM1, HLA-F-AS1, SYTL4, COQ8B,
SEMA4D, DUSP4, INTS6-AS1, RPL13, LOC100506473, MRPL57, LMOD1, TOP3B, POP7, CFAP20, CCDC146, PELI3, RPS3A, C2orf15, NAT1, CCAR2, WARS2, PAQR6, DQX1, SNORA17B, HLA-DOB, ABAT, RPS19, APPBP2, LOC339666,
NNAT, MED16, TRAF3IP3, TRMT2A, NARF, CAND2, FUS, KLHL26, MTHFD2L, SNORD104, BIN3, SIRT6, PHEX, SLC9A3-OT1, HERPUD1, CPE, SLC33A2, ANKH, INSRR, AGER, DDX52, HDAC5, LSM1, DRAM2, MCF2L,
BECN1, TRMT13, LOC100289361, MLX, FGF7P3, MBNL3, ZAN, SPSB3, CDK10, LOC100270804, WRN, FBXO16, TBC1D19, PFKL, NCBP2AS2, CFAP53, TSSK6, DHX38, TACO1, OCLM, BCAS2, NAA80, LOC100507306, TRMT44, APRG1,
PMEL, RXRB, FAM13A-AS1, CAAP1, MIF-AS1, RPL36, PRH1-PRR4, DHX40, INE1, CYSRT1, LOC100127974, ZNF610, SURF6, RANBP6, SNORA33, NAPA, DHRS13, ASAH1, LOC441124, MIF, LONP2, MRPL45, RNF170, LRGUK, TMC3,
UFSP1, H2AC13, SCARNA15, HYCC2, DHX8, MRPL4, COX4I1, IFFO1, ATP6V0D1, LOC100288152, MAU2, TOMM40L, PRR4, GDPD5, TSTD2, PSMD6-AS2, GAS5, KLRA1P, MMP19, FBXO25, TMEM253, DHRS4L2, ARPIN-AP3S2, SLC25A38, DYRK2,
ATP6V1G1, H2AC15, TMPRSS9, LPXN, CACNB2, LOC554249, OSBPL3, CD99P1, MT-CO1, LOC100507071, NR4A1, FOXN3, LOXL3, BACH1, RTCA-AS1, H2BC18, SNORD88C, EGF, C3orf62, HDHD3, CLHC1, SRGAP3, SATB1, SNORA25, LOC100505771,
PTOV1, ANKRA2, ALG2, ANKRD23, MIR4749, NDUFA7, LINC00235, KLF3-AS1, LOC728715, PHKG2, TSSK4, ZNF189, CLN8, GCNT7, SLC20A2, RETREG3, PACRGL, NORAD, GRID2IP, MIR186, LOC400590, SHC4, LOC283693, ARRDC1-AS1, ATP6V1B2,
SEPTIN4, RBP5, MOB3B, SLC25A23, RUNDC1, PDXDC2P, LTBR, RRP7A, TMEM203, SNORD50B, SNORD37, RNPC3, COBLL1, B4GALT3, POFUT3, KLHL11, TRIR, ZNF714, PLCH1, TSNAXIP1, CCNT2, TRIP6, ASPHD2, LINC03040, AP2S1,
ARHGAP27P1, OSTC, PKIB, FOXP1, C19orf25, CCNB1IP1, RNASET2, C1QTNF9B, RYR3, STPG3-AS1, EEF1G, TAB3, FRRS1, RPL5, GNRH1, GFOD1, DHRS7B, SNORA1, RGS2, RPL7A, EIF4E3, FBXW5, ERP29, IPPK, MMUT,
SIKE1, NR3C2, ICA1, MAOA, RPS9, JMY, FHDC1, NAGLU, CCNG2, URB1-DT, COA3, UBALD2, CARD9, MRPS2, DNAJC7, DHRS4, THRA, LTB4R, HAUS6, ZGLP1, ATP2B1-AS1, NIPAL1, LOC90834, STAG3, PLEKHM3,
PI4K2B, SLC35H1, STX18-AS1, SLC25A25, CDK5RAP1, MPLKIP, PCNX2, CHAD, IMP3, NECTIN4, ZNF658, TTLL12, DCAF4L1, LOC283887, AOC2, CNP, YJU2B, MTMR7, ESS2, C19orf38, MAPKAPK3, DENND4C, DHPS, NEDD9, BRD3,
TMCO6, DGKA, MKS1, RNF224, MIR4517, ACOT8, VMO1, TEC, TCTA, LOC100505870, PTK2B, ATP6AP1L, LOC100131564, RABGGTA, G6PC3, TRMT10A, C15orf62, KLHDC2, CFAP410, HK2, LOC100379224, RIC1, PTPRB, C1orf74, GOSR2,
NMT1, NOA1, ARFGAP2, PLXNA2, RAB29, SEPTIN1, FLT3LG, CFAP69, DMAC2, SNORD62B, MCPH1, NRIP2, YIPF3, GLB1, CCDC71L, RPS27, ZFTRAF1, AMN, CCDC136, DPM2, NAXD, FUT2BP, HNRNPA1P10, EIF4EBP1, SNRPGP15,
VMAC, ALDH16A1, SLC16A4, MEIS1, THAP7, MAX, CEP44, NFATC4, DCAF7, YIPF2, NLRC3, ACKR2, TPGS1, CRBN, N4BP2L2, SNORA66, GPT2, LONP1, GPAT4, FBXW9, NLGN3, C19orf53, PAXIP1-DT, NBR1, ATP6V1B1,
CELSR2, CSAD, ARMCX3-AS1, EVI5L, DFFB, MNT, TARS2, RABAC1, RPL15, NTMT1, FAM133B, IKZF2, PLPBP, RPL12, CTU2, UBE2D3, PRKAR2B, SPHK2, MACROD2, RPL8, CHMP7, COX19, GGT1, HLA-DMA, GAS5-AS1,
AUH, COASY, LOC100128361, CREB1, RAB3A, MASP2, LRRN4CL

Set: PANC-1
